Phenotype: retinoic acid metabolic process
Species: Danio rerio
Database: ZFIN single-gene phenotypes, by affected structure or process
Description: The chemical reactions and pathways involving retinoic acid, one of the three components that makes up vitamin A.
Identifier: GO:0042573
Synonyms: retinoic acid metabolism; vitamin A1 acid metabolic process; vitamin A1 acid metabolism
Parent terms: is a retinoid metabolic process; is a monocarboxylic acid metabolic process; is a hormone metabolic process
Child terms with annotated genes: retinoic acid catabolic process (2)
Aspect: biological process

Genes whose perturbation gives this phenotype (1):
- cobll1a (cordon-bleu WH2 repeat protein like 1a): (decreased process quality) cobll1a<hn17/hn17> (TU) ZDB-PUB-240503-14

Further genes annotated to more specific terms (2):
- cyp26b1 (cytochrome P450 family 26 subfamily B member 1)
- zic1 (zic family member 1 (odd-paired homolog, Drosophila))
